IL-10 signaling
Homo sapiens, INOH, ConsensusPathDB

Genes (6):
IL10, IL10RA, IL10RB, JAK1, STAT3, TYK2
